# PRKCZ (protein kinase C zeta)

Organism: Homo sapiens
Source: KEA3, PTMsigDB library
Content: substrates from PTMsigDB

Substrates (36):
- CHAT (choline O-acetyltransferase)
- CTNNB1 (catenin beta 1)
- NR1H4 (nuclear receptor subfamily 1 group H member 4)
- NCF1 (neutrophil cytosolic factor 1)
- RELA (RELA proto-oncogene, NF-kB subunit)
- CASP9 (caspase 9)
- OCLN (occludin)
- MARK2 (microtubule affinity regulating kinase 2)
- IRS1 (insulin receptor substrate 1)
- YAP1 (Yes1 associated transcriptional regulator)
- NCOA3 (nuclear receptor coactivator 3)
- PPP1R14A (protein phosphatase 1 regulatory inhibitor subunit 14A)
- PHGDH (phosphoglycerate dehydrogenase)
- MAPT (microtubule associated protein tau)
- NR0B2 (nuclear receptor subfamily 0 group B member 2)
- HABP4 (hyaluronan binding protein 4)
- TRAF2 (TNF receptor associated factor 2)
- SMARCD3 (SWI/SNF related BAF chromatin remodeling complex subunit D3)
- GEM (GTP binding protein overexpressed in skeletal muscle)
- ADD2 (adducin 2)
- WWC1 (WW and C2 domain containing 1)
- AQP9 (aquaporin 9)
- IKBKB (inhibitor of nuclear factor kappa B kinase subunit beta)
- ADD1 (adducin 1)
- SP1 (Sp1 transcription factor)
- BAX (BCL2 associated X, apoptosis regulator)
- STK11 (serine/threonine kinase 11)
- ADARB1 (adenosine deaminase RNA specific B1)
- PTEN (phosphatase and tensin homolog)
- MARK3 (microtubule affinity regulating kinase 3)
- RPS6KB2 (ribosomal protein S6 kinase B2)
- NREP (neuronal regeneration related protein)
- MYH10 (myosin heavy chain 10)
- RND3 (Rho family GTPase 3)
- PIAS4 (protein inhibitor of activated STAT 4)
- GSK3B (glycogen synthase kinase 3 beta)
